Organism: Gallus gallus
Source: Gene Ontology annotations
Aspect: molecular function
Evidence codes: IEA electronic annotation

Genes annotated directly (1):
- CTCF (CCCTC-binding factor): enables, IEA

GO term: chromatin insulator sequence binding
Binding to a chromatin insulator sequence, a DNA sequence that prevents enhancer-mediated activation or repression of transcription.
Identifier: GO:0043035
Parent terms: is a chromatin DNA binding
